Alveolar cell, Epithelium
Homo sapiens, CellMarker 2.0

Cell Ontology: CL:0002325
Papers: Improved detection of tumor suppressor events in single-cell RNA-Seq data. NPJ genomic medicine 2020 (PMID 33083012)
Tissue: Epithelium
Condition: normal

Marker genes (1):
- CLDN18 (claudin 18): experiment (PMID 33083012)
